Gene-disease associations from all sources, text mining included, DisGeNET
Organism: Homo sapiens

EDICT syndrome: MIR184, CYP11A1, MAN2C1, RASGRF1, DOCK9
EDS VIIB: COL1A1, COL1A2
EEG with abnormally slow frequencies: CHD2, IGHMBP2, SLC6A1
EEG with central focal spikes: DEAF1
EEG with centrotemporal focal spike waves: GABRG2, GRIN2A, MECP2, IQSEC2, SRPX2
EEG with focal epileptiform discharges: SLC35A2, RAI1
EEG with focal sharp waves: GRIN2A, SRPX2, PSAT1
EEG with focal spike waves: KIF2A, DIMT1
EEG with focal spikes: CLCN4, COQ2, PIGG, PDSS2
EEG with generalized polyspikes: EFHC1
EEG with occipital slowing: UNC80
EEG with parietal focal spikes: MAPK8IP3
EEG with periodic lateralized epileptiform discharges: CARS2
EEG with persistent abnormal rhythmic activity: PRNP, SEPSECS
EEG with photoparoxysmal response: ADRA2B, CACNA1C, SAMD12
EEG with spike-wave complexes (>3.5 Hz): CHD2, GABRG2, KCNMA1, SLC6A1, EFHC1
EEG with temporal focal spikes: MAPK8IP3, ARHGEF9
EFAVIRENZ, POOR METABOLISM OF: CYP2B6
EHLERS-DANLOS SYNDROME, ARTHROCHALASIA TYPE: COL1A2, COL1A1
EHLERS-DANLOS SYNDROME, ARTHROCHALASIA TYPE, 1: COL1A1, COL1A2, ALB
EHLERS-DANLOS SYNDROME, CLASSIC TYPE, 1: COL5A1, COL1A1, COL5A2, COL1A2, TGFBR1
EHLERS-DANLOS SYNDROME, CLASSIC TYPE, 2: COL5A2, COL1A1, COL1A2, COL5A1
EHLERS-DANLOS SYNDROME, CLASSIC-LIKE, 1: TNXB
EHLERS-DANLOS SYNDROME, CLASSIC-LIKE, 2: AEBP1
EHLERS-DANLOS SYNDROME, DERMATOSPARAXIS TYPE: ADAMTS2, ADAMTS4, COL1A2, ADAMTS3, ADAMTS14
EHLERS-DANLOS SYNDROME, MUSCULOCONTRACTURAL TYPE 1: CHST14, DSE
EHLERS-DANLOS SYNDROME, MUSCULOCONTRACTURAL TYPE, 2: DSE
EHLERS-DANLOS SYNDROME, NONVASCULAR VARIANT: COL3A1
EHLERS-DANLOS SYNDROME, PERIODONTAL TYPE, 1: C1R, C1RL
EHLERS-DANLOS SYNDROME, PERIODONTAL TYPE, 2: C1S, C1R, C1RL
EHLERS-DANLOS SYNDROME, PROGEROID FORM: B4GALT7
EHLERS-DANLOS SYNDROME, SPONDYLODYSPLASTIC TYPE, 2: B3GALT6
EHLERS-DANLOS/OSTEOGENESIS IMPERFECTA CROSSOVER SYNDROME: COL1A2
ELLIPTOCYTOSIS 2 (disorder): SPTA1
ELLIPTOCYTOSIS 3: SPTB
EMBRYONAL CELL CARCINOMA: ERBB2
EMERY-DREIFUSS MUSCULAR DYSTROPHY 5, AUTOSOMAL DOMINANT: SYNE2, ESR2
EMERY-DREIFUSS MUSCULAR DYSTROPHY 7, AUTOSOMAL DOMINANT: TMEM43
EMG positive sharp waves: SGCG, GNE
EMG: myokymic discharges: HINT1
